episodic mitochondrial myopathy with optic atrophy and reversible leukoencephalopathy
Danio rerio, Alliance of Genome Resources disease annotations

A multiple mitochondrial dysfunctions syndrome characterized by childhood onset of progressive muscle weakness and exercise intolerance, with episodic exacerbation, that has material basis in homozygous mutation in the FDX2 gene on chromosome 19p13. Additional more variable features include optic atrophy, reversible leukoencephalopathy, and later onset of a sensorimotor polyneuropathy.

Identifier: DOID:0070734
Synonyms: Episodic mitochondrial myopathy with or without optic atrophy and reversible leukoencephalopathy; MEOAL; MMDS8; Multiple mitochondrial dysfunctions syndrome 8
Parent terms: is a autosomal recessive disease; is a multiple mitochondrial dysfunctions syndrome; is a optic atrophy; is a mitochondrial myopathy; is a Leukoencephalopathies
Evidence codes: IEA electronic annotation

Associated genes (1):
- fdx2 (ferredoxin 2): implicated via orthology, IEA based on FDX2 (Hsa)
